# immunodeficiency 71

Organism: Rattus norvegicus
Source: Alliance of Genome Resources disease annotations
Evidence codes: IEA electronic annotation

A combined immunodeficiency characterized by thrombocytopenia, impaired neutrophil and T-cell chemotaxis, impaired T-cell activation, and onset in infancy or early childhood of recurrent infections and inflammatory features that has material basis in homozygous or compound heterozygous mutation in the ARPC1B gene on chromosome 7q22.1.

Associated genes (1):
- Arpc1b (actin related protein 2/3 complex, subunit 1B): implicated via orthology, IEA based on ARPC1B (Hsa)

Identifier: DOID:0112004
Synonyms: ARPC1B-RELATED CONDITION; IMD71; immunodeficiency-71 with inflammatory disease and congenital thrombocytopenia; platelet abnormalities with eosinophilia and immune-mediated inflammatory disease; PLTEID
Parent terms: is a autosomal recessive disease; is a combined immunodeficiency; is a blood platelet disease; is a Eosinophilia; is a Inflammation
